Set: CONDENSED CHROMOSOME, CENTROMERIC REGION
Species: Homo sapiens
Database: Enrichr library COMPARTMENTS Curated 2025
Set type: proteins located in a subcellular compartment
Resource: https://compartments.jensenlab.org/Search

Genes (135):
- ACTL6A (actin like 6A)
- ACTL6B (actin like 6B)
- ANAPC16 (anaphase promoting complex subunit 16)
- ARID2 (AT-rich interaction domain 2)
- AURKA (aurora kinase A)
- AURKB (aurora kinase B)
- AURKC (aurora kinase C)
- BIRC5 (baculoviral IAP repeat containing 5)
- BOD1 (biorientation of chromosomes in cell division 1)
- BRD7 (bromodomain containing 7)
- BUB1 (BUB1 mitotic checkpoint serine/threonine kinase)
- BUB1B (BUB1 mitotic checkpoint serine/threonine kinase B)
- BUB3 (BUB3 mitotic checkpoint protein)
- CBX3 (chromobox 3)
- CCNB1 (cyclin B1)
- CDC20 (cell division cycle 20)
- CDT1 (chromatin licensing and DNA replication factor 1)
- CENPA (centromere protein A)
- CENPC (centromere protein C)
- CENPE (centromere protein E)
- CENPF (centromere protein F)
- CENPH (centromere protein H)
- CENPI (centromere protein I)
- CENPK (centromere protein K)
- CENPL (centromere protein L)
- CENPM (centromere protein M)
- CENPN (centromere protein N)
- CENPO (centromere protein O)
- CENPP (centromere protein P)
- CENPQ (centromere protein Q)
- CENPS-CORT (CENPS-CORT readthrough)
- CENPT (centromere protein T)
- CENPU (centromere protein U)
- CENPV (centromere protein V)
- CENPW (centromere protein W)
- CENPX (centromere protein X)
- CHAMP1 (chromosome alignment maintaining phosphoprotein 1)
- CHMP1A (charged multivesicular body protein 1A)
- CHMP1B (charged multivesicular body protein 1B)
- CHMP2A (charged multivesicular body protein 2A)
- CHMP2B (charged multivesicular body protein 2B)
- CHMP4B (charged multivesicular body protein 4B)
- CHMP4C (charged multivesicular body protein 4C)
- CHMP5 (charged multivesicular body protein 5)
- CHMP6 (charged multivesicular body protein 6)
- CHMP7 (charged multivesicular body protein 7)
- CKAP5 (cytoskeleton associated protein 5)
- CLASP1 (cytoplasmic linker associated protein 1)
- CLIP1 (CAP-Gly domain containing linker protein 1)
- DCTN1 (dynactin subunit 1)
- DCTN2 (dynactin subunit 2)
- DSN1 (DSN1 component of MIS12 kinetochore complex)
- DYNC1I1 (dynein cytoplasmic 1 intermediate chain 1)
- DYNC1LI1 (dynein cytoplasmic 1 light intermediate chain 1)
- DYNLL1 (dynein light chain LC8-type 1)
- FBXO28 (F-box protein 28)
- FBXW11 (F-box and WD repeat domain containing 11)
- GPATCH11 (G-patch domain containing 11)
- HJURP (Holliday junction recognition protein)
- HNRNPU (heterogeneous nuclear ribonucleoprotein U)
- HSF1 (heat shock transcription factor 1)
- INCENP (inner centromere protein)
- ITGB3BP (integrin subunit beta 3 binding protein)
- KANSL1 (KAT8 regulatory NSL complex subunit 1)
- KAT5 (lysine acetyltransferase 5)
- KIF22 (kinesin family member 22)
- KIF2C (kinesin family member 2C)
- KNL1 (kinetochore scaffold 1)
- KNSTRN (kinetochore localized astrin (SPAG5) binding protein)
- KNTC1 (kinetochore associated 1)
- LRWD1 (leucine rich repeats and WD repeat domain containing 1)
- MAD1L1 (mitotic arrest deficient 1 like 1)
- MAD2L1 (mitotic arrest deficient 2 like 1)
- MEAF6 (MYST/Esa1 associated factor 6)
- MEIKIN (meiotic kinetochore factor)
- MIS12 (MIS12 kinetochore complex component)
- MTBP (MDM2 binding protein)
- MTCL1 (microtubule crosslinking factor 1)
- NCAPD2 (non-SMC condensin I complex subunit D2)
- NCAPD3 (non-SMC condensin II complex subunit D3)
- NDC80 (NDC80 kinetochore complex component)
- NDE1 (nudE neurodevelopment protein 1)
- NDEL1 (nudE neurodevelopment protein 1 like 1)
- NEK2 (NIMA related kinase 2)
- NUF2 (NUF2 component of NDC80 kinetochore complex)
- PAFAH1B1 (platelet activating factor acetylhydrolase 1b regulatory subunit 1)
- PBRM1 (polybromo 1)
- PHF10 (PHD finger protein 10)
- PHF2 (PHD finger protein 2)
- PINX1 (PIN2 (TERF1) interacting telomerase inhibitor 1)
- PLK1 (polo like kinase 1)
- PLK2 (polo like kinase 2)
- PLK3 (polo like kinase 3)
- PMF1-BGLAP (PMF1-BGLAP readthrough)
- POTEF (POTE ankyrin domain family member F)
- PPP1R12A (protein phosphatase 1 regulatory subunit 12A)
- PROC (protein C, inactivator of coagulation factors Va and VIIIa)
- PRP4K (pre-mRNA processing factor kinase PRP4K)
- PSEN1 (presenilin 1)
- PSEN2 (presenilin 2)
- RASSF2 (Ras association domain family member 2)
- RNF103-CHMP3 (RNF103-CHMP3 readthrough)
- SGO1 (shugoshin 1)
- SGO2 (shugoshin 2)
- SKA1 (spindle and kinetochore associated complex subunit 1)
- SKA2 (spindle and kinetochore associated complex subunit 2)
- SKA3 (spindle and kinetochore associated complex subunit 3)
- SMARCA4 (SWI/SNF related BAF chromatin remodeling complex subunit ATPase 4)
- SMARCB1 (SWI/SNF related BAF chromatin remodeling complex subunit B1)
- SMARCC1 (SWI/SNF related BAF chromatin remodeling complex subunit C1)
- SMARCC2 (SWI/SNF related BAF chromatin remodeling complex subunit C2)
- SMARCD1 (SWI/SNF related BAF chromatin remodeling complex subunit D1)
- SMARCD2 (SWI/SNF related BAF chromatin remodeling complex subunit D2)
- SMARCE1 (SWI/SNF related BAF chromatin remodeling complex subunit E1)
- SMC1A (structural maintenance of chromosomes 1A)
- SPAG5 (sperm associated antigen 5)
- SPC24 (SPC24 component of NDC80 kinetochore complex)
- SPC25 (SPC25 component of NDC80 kinetochore complex)
- SPDL1 (spindle apparatus coiled-coil protein 1)
- SPOUT1 (SPOUT domain containing methyltransferase 1)
- SS18L1 (SS18L1 subunit of BAF chromatin remodeling complex)
- SUGT1 (SGT1 assembly cochaperone of MIS12 kinetochore complex)
- SUMO2 (small ubiquitin like modifier 2)
- SYCP2 (synaptonemal complex protein 2)
- SYCP2L (synaptonemal complex protein 2 like)
- TEX14 (testis expressed 14, intercellular bridge forming factor)
- TPR (translocated promoter region, nuclear basket protein)
- TRAPPC12 (trafficking protein particle complex subunit 12)
- TTK (TTK protein kinase)
- XPO1 (exportin 1)
- ZNF207 (zinc finger protein 207)
- ZNF276 (zinc finger protein 276)
- ZW10 (zw10 kinetochore protein)
- ZWILCH (zwilch kinetochore protein)
- ZWINT (ZW10 interacting kinetochore protein)
